# CCL19-activated CCR7 signaling pathway

Organism: Mus musculus
Source: Gene Ontology annotations
Aspect: biological process
Evidence codes: IDA direct assay; IEA electronic annotation; ISO sequence orthology

The series of molecular signals initiated by the binding of the C-C chemokine CCL19 to a C-C chemokine type 7 receptor (CCR7) on the surface of a target cell, and ending with the regulation of a downstream cellular process, e.g. transcription.

Genes annotated directly (2):
- Ccr7 (C-C motif chemokine receptor 7): involved in, IDA PMID:16027136; IEA; ISO
- Ccl19 (C-C motif chemokine ligand 19): involved in, IDA PMID:16027136; ISO

Identifier: GO:0038119
Synonyms: CCL19-activated CCR7 signalling pathway
Parent terms: is a chemokine (C-C motif) ligand 19 signaling pathway; is a C-C chemokine receptor CCR7 signaling pathway
